Disease: Joubert syndrome 6
Species: Xenopus tropicalis
Database: Alliance of Genome Resources disease annotations
Description: A Joubert syndrome that has material basis in homozygous or compound heterozygous mutation in the TMEM67 gene on chromosome 8q22.
Identifier: DOID:0111001
Synonyms: JBTS6
Parent terms: is a Joubert syndrome; is a ocular motility disease; is a kidney disease
Evidence codes: IEA electronic annotation

Associated genes (2):
- tmem67 (transmembrane protein 67): implicated via orthology, IEA based on TMEM67 (Hsa), Tmem67 (Mmu)
- LOC100486474 (meckelin): implicated via orthology, IEA based on Tmem67 (Mmu)
